Organism: Homo sapiens
Source: Alliance of Genome Resources disease annotations
Evidence codes: IAGP association of genotype and phenotype

Associated genes (1):
- OAS1 (2'-5'-oligoadenylate synthetase 1): implicated, IAGP

Disease: immunodeficiency 100
A primary immunodeficiency disease that is characterized by onset of respiratory insufficiency due to pulmonary alveolar proteinosis in the first months of life and that has material basis in heterozygous mutation in the OAS1 gene on chromosome 12q24.
Identifier: DOID:0061070
Synonyms: IMD100; immunodeficiency 100 with pulmonary alveolar proteinosis and hypogammaglobulinemia; PAPHG; PULMONARY ALVEOLAR PROTEINOSIS WITH HYPOGAMMAGLOBULINEMIA
Parent terms: is a autosomal dominant disease; is a respiratory failure; is a agammaglobulinemia; is a Leukocytosis; is a Splenomegaly
